Organism: Homo sapiens
Source: Harmonizome dataset Pathway Commons Protein-Protein Interactions
Set type: interacting protein
Association: protein-protein associations from low-throughput or high-throughput protein-protein interaction data
Measurement: association by data aggregation

Genes (29):
RAPGEF4, HCN3, PRKACG, EDNRA, GNAI1, PRKACB, PRKCE, GNAL, EDN1, GNAS, UBC, PRKACA, HCN1, AKAP5, STOML3, CAMK2G, GNAI3, RAPGEF3, GNAI2, PRKAR1A, GNAO1, PRKAR2B, GNAZ, HCN2, IQGAP1,
PRKAR1B, PRKAR2A, HCN4, ADRB2

Set: ADCY3
adenylate cyclase 3. This gene encodes adenylyl cyclase 3 which is a membrane-associated enzyme and catalyzes the formation of the secondary messenger cyclic adenosine monophosphate (cAMP). This protein appears to be widely expressed in various human tissues and may be involved in a number of physiological and pathophysiological metabolic processes. [provided by RefSeq, Jul 2008] (NCBI Entrez Gene Database, 109)
Link: http://www.ncbi.nlm.nih.gov/gene/109
